long gestation period
Mus musculus, Mouse Genome Informatics, Mammalian Phenotype annotations of single-gene genotypes

increase in the average duration of a pregnancy

Identifier: MP:0002293
Synonyms: increased gestation length
Parent terms: is a abnormal gestational length

Genes whose perturbation gives this phenotype (10):
- Akr1c18 (aldo-keto reductase family 1, member C18): Akr1c18<tm1Jni>/Akr1c18<tm1Jni> PMID:15471942; Akr1c18<tm1Mni>/Akr1c18<tm1Mni> PMID:17272929
- Alppl2 (alkaline phosphatase, placental-like 2): Alppl2<tm1Jlm>/Alppl2<tm1Jlm> PMID:10767088
- B4galt1 (UDP-Gal:betaGlcNAc beta 1,4- galactosyltransferase, polypeptide 1): B4galt1<tm1Shur>/B4galt1<tm1Shur> PMID:9374408
- Bmp2 (bone morphogenetic protein 2): Bmp2<tm1Brd>/Bmp2<tm1Mis> PMID:18769073
- Fshr (follicle stimulating hormone receptor): Fshr<tm1Saco>/Fshr<+> PMID:12135868
- Ghr (growth hormone receptor): Ghr<tm1Jjk>/Ghr<tm1Jjk> PMID:10342852
- Inf2 (inverted formin, FH2 and WH2 domain containing): Inf2<tm1.1(KOMP)Vlcg>/Inf2<tm1.1(KOMP)Vlcg> PMID:29309034
- Inhbb (inhibin beta-B): Inhbb<tm1Jae>/Inhbb<tm1Jae> PMID:8125256
- Lpar3 (lysophosphatidic acid receptor 3): Lpar3<tm1Jch>/Lpar3<tm1Jch> PMID:15875025
- Tiparp (TCDD-inducible poly(ADP-ribose) polymerase): Tiparp<Gt(ROSA)79Sor>/Tiparp<Gt(ROSA)79Sor> PMID:19056881
